# MEOX2 (mesenchyme homeobox 2)

Organism: Homo sapiens
Source: ChEA3 tissue library, lymphatic
Content: genes co-expressed with the factor in samples of this tissue

Co-expressed genes (300):
RAMP2, SCARA3, MSRB3, NRN1, PALMD, LHFPL6, ENTREP1, ACKR4, IL33, FMOD, TCEAL4, NUDT4, RAMP3, RUNX1T1, PLA1A, CD34, RASSF9, PDGFC, FILIP1L, PDE1A, COLEC12, TGFA, PTCHD3, PCDHB7, GJA4,
RIPPLY2, TMEM47, NXPH3, PLA2G4A, CFL2, GLT8D2, SGCE, HERC2P9, AC009336.19, CDON, CTSK, TMEM252, MFAP4, TBX18, LAPTM4A, DNAJC5G, FHL5, PDLIM3, CRTAP, EFNB2, PLN, TMOD1, GDF3, RAPGEF4, SCNN1B,
SFRP1, OSR2, PRKAA2, HOXD9, ANKRD29, ABCA10, OGN, CYP4X1, CHMP3, LEPROT, ADGRL3, NEXN, HMGB3P10, ALDH1A2, PGM5, GLRB, APOD, PDE5A, EMCN, LEPR, CSGALNACT1, DCAF12L2, SH3D19, RP11-481H12.1, LRIG3,
BCL2L2, IGSF10, PLCXD3, ECSCR, LGALS3, OLFML3, CPE, CCN5, AC003682.17, NPTN, CYBRD1, SELP, AC013461.1, NMNAT2, AC092718.1, PCYOX1, HMGCLL1, ANGPTL1, ECM2, ADGRA2, GPRC5B, SMOC2, FILIP1, MYOCD, HEY2,
IRAG1, DPYSL3, CASQ2, ZIC4, DSTN, EDIL3, DDR2, PRRX1, CPXM2, AQP1, DNAJC18, MFAP5, GSC, PALM, ITGB4, DBX2, RAB9B, CCDC149, SOX7, SORBS1, FERMT2, SPARCL1, SNCG, SNCAIP, KRT16P6,
TSPAN7, CCDC3, KITLG, CFD, PTGIS, NEK3, TCEAL1, ERG, TPPP3, NFIA, ANGPTL5, SGK1, RERGL, MET, SMIM10, ARL2, SLMAP, PPIC, FOXP2, GUCY1A1, MXRA7, RHOJ, ERLEC1, FAXDC2, SBDS,
ARHGAP20, NBL1, CAV2, KLF4, FBXL7, NIPAL2, TCEAL3, PDGFD, LMOD1, MMP28, ARAP3, OMD, STK38L, PLAC9, THRA, PPL, SPEG, SGCD, HRCT1, LRRC70, ANGPTL2, TMEM35A, ZNF423, MBNL2, SBSPON,
PRELP, PI16, CSRP2, MYLK, NFIX, GPC3, BCAM, TUBAL3, OSBPL1A, SGIP1, TCF7L1, TRIM54, MYOC, PCDHB6, GAS1, KANK2, KIF13A, CNN1, JAM2, OXGR1, ADAM33, CRTAC1, C1QTNF2, SEPTIN10, HNMT,
CXCL2, PCDHB4, ZSCAN4, FAM180B, MYLKP1, GINM1, NTS, RERG, DMRT3, CYB5R3, TPM2, TPM1, BMERB1, PHLDB2, SCARA5, ADCY4, HSPB2-C11orf52, ACTA2, RBPMS, ATP1A2, HOXD8, FXYD1, MGP, EFEMP2, IER3,
PLA2G5, XG, RAB23, NDNF, GAS6, PARVA, MAPK3, ASPN, CCDC102B, MITF, TNXB, PDLIM1, SYNPO2, ESD, GSTM5, GDF10, RASL12, DBNDD2, CPED1, HTR2B, MXRA8, HSPB2, C1QTNF7, HERC2P2, RNF180,
PLCB4, IGFBP5, GPIHBP1, CSRP1, OLFML1, RADIL, HAS3, PDGFRL, CXCL14, CYP4Z1, SULF2, PCDHGB7, PLPP3, PHYHIP, PLAAT3, JCAD, VAMP3, NDUFS4, PMP22, PLAAT1, PARM1, FOXC1, EPB41L2, ACKR3, RASSF10,
TCEAL7, EMC2, PPP1R14A, ARHGEF15, CETN2, DNAJB5, PDZRN4, RP11-136C24.3, PODN, SEPTIN5, LRP11, A4GALT, CDH13, IGFBP6, VEGFD, DES, ITGA8, MAOB, RRAD, ITIH5, RPL31P57, KCNS2, PRCP, ANO1, PPP1R12B
